Organism: Mus musculus
Source: miEAA, NPInter mature

microRNAs (11):
mmu-miR-10b-3p mmu-miR-1894-3p mmu-miR-1927 mmu-miR-203-3p mmu-miR-23a-3p mmu-miR-23b-3p mmu-miR-322-3p mmu-miR-3470a mmu-miR-3470b mmu-miR-540-3p mmu-miR-875-3p

microRNA set: Ralb
